Organism: Homo sapiens
Source: miEAA, miRTarBase mature

microRNAs (71):
- hsa-miR-548aj-5p
- hsa-miR-363-3p
- hsa-miR-548x-5p
- hsa-miR-613
- hsa-miR-5692a
- hsa-miR-605-5p
- hsa-miR-137-3p
- hsa-miR-206
- hsa-miR-520g-5p
- hsa-miR-548f-5p
- hsa-miR-1233-3p
- hsa-miR-10b-5p
- hsa-miR-4255
- hsa-miR-10a-5p
- hsa-miR-3171
- hsa-miR-142-3p
- hsa-miR-92a-3p
- hsa-miR-6801-5p
- hsa-miR-544b
- hsa-miR-1200
- hsa-miR-122b-5p
- hsa-miR-27b-3p
- hsa-miR-92b-3p
- hsa-miR-499b-5p
- hsa-miR-4725-5p
- hsa-miR-4793-5p
- hsa-miR-3614-5p
- hsa-miR-518a-5p
- hsa-miR-519a-5p
- hsa-miR-518f-5p
- hsa-miR-216a-3p
- hsa-miR-4765
- hsa-miR-129-2-3p
- hsa-miR-1-3p
- hsa-miR-361-3p
- hsa-miR-548aw
- hsa-miR-32-5p
- hsa-miR-6816-3p
- hsa-miR-367-3p
- hsa-miR-938
- hsa-miR-526a-5p
- hsa-miR-4324
- hsa-miR-1236-5p
- hsa-miR-4668-3p
- hsa-miR-4494
- hsa-miR-518d-5p
- hsa-miR-548g-5p
- hsa-miR-4777-5p
- hsa-miR-527
- hsa-miR-340-5p
- hsa-miR-519b-5p
- hsa-miR-5196-3p
- hsa-miR-128-3p
- hsa-miR-4426
- hsa-miR-25-3p
- hsa-miR-518e-5p
- hsa-miR-4328
- hsa-miR-3163
- hsa-miR-129-1-3p
- hsa-miR-3613-5p
- hsa-miR-1468-3p
- hsa-miR-520c-5p
- hsa-miR-523-5p
- hsa-miR-522-5p
- hsa-miR-3681-3p
- hsa-miR-4662b
- hsa-miR-519c-5p
- hsa-miR-4647
- hsa-miR-890
- hsa-miR-27a-3p
- hsa-miR-5003-3p

microRNA set: H3F3C
